Organism: Homo sapiens
Source: KEA3, STRING.bind library
Content: physical partners from STRING

Interacting proteins (117):
GRB2, PLCL2, PLCH1, INPP5F, LONRF2, TPTE2, PLCE1, AP1M1, PI4KB, XRCC6, GAK, TPTE, IGBP1, TAF12, ITSN1, PIP5K1A, AP1M2, PIP5K1C, RIPK4, PIK3R2, PLCH2, MAPKAP1, TAF10, SRPRB, TNS2,
PIK3R6, PLCD1, SUPT20H, PIP4K2C, MLST8, MTMR4, MTMR6, MTMR14, ITSN2, PLCB2, INPPL1, MTM1, PIK3C3, GRAP, MTMR3, MTMR8, PDPK1, RICTOR, PI4K2A, FANCM, ABCC11, PIK3CG, CLTC, PIK3R3, DMAP1,
FANCA, RAD1, MEAF6, RAD50, MTMR2, OCRL, AKT1S1, INPP5D, AP2B1, PTEN, PLCB3, PIK3R4, NRBF2, A1BG-AS1, PIK3CA, DNAJC6, PIP5KL1, PLCB4, WRN, PIK3CB, SYNJ1, INPP5E, RPTOR, WDR38, SLF1,
MTMR1, ETF1, PIKFYVE, SBF2, PLCD4, PLCG1, BECN1, VAC14, GRAPL, SYNJ2, ATM, PIK3C2B, PIK3R1, PIK3R5, PIP4K2A, GRAP2, MRGBP, RNASEL, INPP5B, PI4KA, PIK3C2A, TNS1, PLCD3, TNS3, SACM1L,
INPP4A, TTI1, PI4K2B, PLCZ1, PLCB1, SUPT3H, TELO2, BARD1, TADA3, PIK3CD, ATG14, PLCL1, PLCG2, PIP4K2B, MTMR7, INPP4B, PIP5K1B

Kinase: PIK3C2G (phosphatidylinositol-4-phosphate 3-kinase catalytic subunit type 2 gamma)
